regulation of cellular respiration
Homo sapiens, Harmonizome dataset GO Biological Process Annotations 2023

Any process that modulates the frequency, rate or extent of cellular respiration, the enzymatic release of energy from organic compounds. (Gene Ontology, GO_0043457)

Link: http://amigo.geneontology.org/amigo/term/GO_0043457
Set type: biological process
Association: gene-biological process associations from curated gene annotations
Measurement: association by literature curation

Genes (18):
- ACTN3 (actinin alpha 3)
- ARL2 (ARF like GTPase 2)
- CBFA2T3 (CBFA2/RUNX1 partner transcriptional co-repressor 3)
- HSP90B2P (heat shock protein 90 beta family member 2, pseudogene)
- IDE (insulin degrading enzyme)
- IFNAR1 (interferon alpha and beta receptor subunit 1)
- IFNG (interferon gamma)
- IFNLR1 (interferon lambda receptor 1)
- IL10RB (interleukin 10 receptor subunit beta)
- IL4 (interleukin 4)
- NOA1 (nitric oxide associated 1)
- NOP53 (NOP53 ribosome biogenesis factor)
- NOS2 (nitric oxide synthase 2)
- PNPT1 (polyribonucleotide nucleotidyltransferase 1)
- PRDM16 (PR/SET domain 16)
- PRELID1 (PRELI domain containing 1)
- SHMT2 (serine hydroxymethyltransferase 2)
- VCP (valosin containing protein)
